Organism: Danio rerio
Source: Gene Ontology annotations
Aspect: biological process
Evidence codes: IGI genetic interaction; IMP mutant phenotype

Genes annotated directly (3):
- irx5a (iroquois homeobox 5a): acts upstream of or within, IGI with ZFIN:ZDB-GENO-160325-6 PMID:26555055
- wnt16 (wingless-type MMTV integration site family, member 16): acts upstream of or within, IMP PMID:28684625
- evx1 (even-skipped homeobox 1): acts upstream of or within, IMP PMID:28811310

Further genes annotated to more specific terms (8):
- sema3d (sema domain, immunoglobulin domain (Ig), short basic domain, secreted, (semaphorin) 3D)
- hoxa11a (homeobox A11a)
- nkx3-2 (NK3 homeobox 2)
- hoxc11a (homeobox C11a)
- plxna3 (plexin A3)
- hoxd11a (homeobox D11a)
- hoxa11b (homeobox A11b)
- gja1b (gap junction protein alpha 1b)

GO term: embryonic skeletal joint development
The process, occurring during the embryonic phase, whose specific outcome is the progression of the skeletal joints over time, from formation to mature structure.
Identifier: GO:0072498
Parent terms: is a embryonic skeletal system development
Child terms with annotated genes: embryonic skeletal joint morphogenesis (8)
